# CCUGCGA

Organism: Gallus gallus
Source: miEAA, miRBase Seed family mature

microRNAs (1):
- gga-miR-12251-3p
